GO term: death domain binding
Species: Xenopus tropicalis
Database: Gene Ontology annotations
Description: Binding to a death domain of a protein. The death domain (DD) is a homotypic protein interaction module composed of a bundle of six alpha-helices. DD bind each other forming oligomers. Some DD-containing proteins are involved in the regulation of apoptosis and inflammation through their activation of caspases and NF-kappaB.
Identifier: GO:0070513
Parent terms: is a protein domain specific binding
Aspect: molecular function
Evidence codes: IEA electronic annotation

Genes annotated directly (2):
- cradd (CASP2 and RIPK1 domain containing adaptor with death, gene 1): enables, IEA
- LOC105946425 (uncharacterized LOC105946425): enables, IEA
